Curated Gene Ontology annotations of one organism
Evidence codes: ISS sequence or structural similarity

cytoplasm (cellular component, GO:0005737)
- DHVR (1,2-Dihydrovomilenine reductase): located in, ISS

1,2-dihydrovomilenine reductase activity (molecular function, GO:0050615)
- DHVR: enables, ISS

Organism: Rauvolfia tetraphylla
